GO term: 1-deoxy-D-xylulose-5-phosphate synthase activity
Species: Arabidopsis thaliana
Database: Gene Ontology annotations
Description: Catalysis of the reaction: D-glyceraldehyde 3-phosphate + H+ + pyruvate = 1-deoxy-D-xylulose 5-phosphate + CO2.
Identifier: GO:0008661
Synonyms: 1-deoxy-D-xylulose-5-phosphate pyruvate-lyase (carboxylating) activity; 1-deoxyxylulose-5-phosphate synthase activity; DOXP synthase activity; DXP-synthase activity
Parent terms: is a transketolase or transaldolase activity
Aspect: molecular function
Evidence codes: IDA direct assay; IEA electronic annotation; TAS traceable author statement

Genes annotated directly (3):
- CLA1 (Deoxyxylulose-5-phosphate synthase): enables, IDA PMID:10982425; IEA
- DXPS1 (1-deoxy-D-xylulose 5-phosphate synthase 1): enables, TAS PMID:12777052
- DXPS3 (1-deoxy-D-xylulose 5-phosphate synthase 3): enables, TAS PMID:12777052; IEA

Shown not to apply (1):
- DXPS1 : enables, IDA PMID:23154062
